Organism: Rattus norvegicus
Source: Rat Genome Database disease ontology annotations
Evidence codes: ISO sequence orthology

Genes annotated directly (2):
- Scn4a (sodium voltage-gated channel alpha subunit 4): ISO from OMIM; ISO from ClinVar PMID:10944223
- Ganab (glucosidase II alpha subunit): ISO from ClinVar PMID:25741868

Disease: congenital myopathy 22B
A congenital myopathy that is characterized by in utero onset of severe muscle weakness manifest as fetal akinesia and that has material basis in homozygous or compound heterozygous mutation in the SCN4A gene on chromosome 17q23.
Identifier: DOID:0081355
Synonyms: CMYO22B; CMYP22B; congenital myopathy 22B, severe fetal
Parent terms: is a autosomal recessive disease; is a congenital myopathy
